# positive regulation of MAPK cascade (GO:0043410)

Organism: Homo sapiens
Source: miEAA, GO Annotations mature

microRNAs (1):
hsa-miR-126-3p
